Organism: Mus musculus
Source: miEAA, miRTarBase mature

microRNAs (17):
mmu-miR-3064-5p, mmu-miR-1971, mmu-miR-3110-5p, mmu-miR-290a-5p, mmu-miR-344f-5p, mmu-miR-1896, mmu-miR-759, mmu-miR-129-2-3p, mmu-miR-3470b, mmu-miR-129-1-3p, mmu-miR-5125, mmu-miR-124-3p, mmu-miR-3087-3p, mmu-miR-3085-3p, mmu-miR-292a-5p, mmu-miR-709, mmu-miR-1981-5p

microRNA set: Gga2
